Organism: Macaca mulatta
Source: Gene Ontology annotations
Aspect: cellular component
Evidence codes: IEA electronic annotation

Genes annotated directly (2):
- C1QL1 (complement C1q like 1): located in, IEA
- DAB2IP (DAB2 interacting protein): located in, IEA

GO term: climbing fiber
The axon of inferior olive neuron that projects to the cerebellar cortex, largely via the inferior cerebellar peduncle. They range in diameter from 1-3 um and are myelinated until they enter the granule cell layer. They give off collaterals to the deep cerebellar nuclei. They synapse extensively with the dendrites of Purkinje cells in the molecular layer, where each fiber branches repeatedly to climb along the Purkinje cell dendritic tree. Each Purkinje cell is innervated by only a single climbing fiber.
Identifier: GO:0044301
Synonyms: climbing fibre
Parent terms: is a axon
